Compound: Perprazole
Species: Homo sapiens
Database: DSigDB
Evidence: approved drug, PubChem bioassay activity

Targets (2):
- ATP4A (ATPase H+/K+ transporting subunit alpha)
- ATP4B (ATPase H+/K+ transporting subunit beta)
